# inward rectifier potassium channel activity

Organism: Gallus gallus
Source: Gene Ontology annotations
Aspect: molecular function
Evidence codes: IBA biological aspect of ancestor; IDA direct assay; IEA electronic annotation; ISS sequence or structural similarity

Enables the transmembrane transfer of a potassium ion by an inwardly-rectifying voltage-gated channel. An inwardly rectifying current-voltage relation is one where at any given driving force the inward flow of K+ ions exceeds the outward flow for the opposite driving force. The inward-rectification is due to a voltage-dependent block of the channel pore by a specific ligand or ligands, and as a result the macroscopic conductance depends on the difference between membrane voltage and the K+ equilibrium potential rather than on membrane voltage itself.

Genes annotated directly (8):
- KCNJ8 (Potassium inwardly rectifying channel subfamily J member 8): contributes to, IBA; IEA | enables, IEA
- KCNJ12 (Potassium inwardly rectifying channel subfamily J member 12): enables, IDA PMID:21874019; IEA
- KCNJ2 (Potassium inwardly rectifying channel subfamily J member 2): contributes to, IBA | enables, IDA PMID:7642595; IDA PMID:9533862; IEA; ISS
- KCNH2 (potassium voltage-gated channel subfamily H member 2): enables, IBA; IEA
- KCNH6 (potassium voltage-gated channel subfamily H member 6): enables, IBA
- KCNE2 (potassium voltage-gated channel subfamily E regulatory subunit 2): contributes to, IEA
- KCNJ5 (Potassium inwardly rectifying channel subfamily J member 5): contributes to, IBA; IEA | enables, IEA
- KCNJ3 (Potassium inwardly rectifying channel subfamily J member 3): contributes to, IBA; IEA | enables, IEA

Genes annotated directly: enables, IEA (5):
- KCNJ6 (potassium inwardly rectifying channel subfamily J member 6)
- KCNK7 (potassium two pore domain channel subfamily K member 7)
- KCNJ15 (potassium inwardly rectifying channel subfamily J member 15)
- KCNN3 (potassium calcium-activated channel subfamily N member 3)
- KCNN1 (potassium calcium-activated channel subfamily N member 1)

Genes annotated directly: contributes to, IBA | enables, IEA (7):
- KCNJ1 (potassium inwardly rectifying channel subfamily J member 1)
- KCNJ11 (potassium inwardly rectifying channel subfamily J member 11)
- KCNJ13 (Potassium inwardly rectifying channel subfamily J member 13)
- KCNJ16 (potassium inwardly rectifying channel subfamily J member 16)
- KCNJ4 (Potassium inwardly rectifying channel subfamily J member 4)
- LOC428244 (G protein-activated inward rectifier potassium channel 4-like)
- LOC429785 (G protein-activated inward rectifier potassium channel 1-like)

Identifier: GO:0005242
Synonyms: Kir channel activity
Parent terms: is a voltage-gated potassium channel activity; is a ligand-gated monoatomic cation channel activity
Child terms with annotated genes: ATP-activated inward rectifier potassium channel activity (2); G-protein activated inward rectifier potassium channel activity (4)
